Organism: Danio rerio
Source: Gene Ontology annotations
Aspect: biological process
Evidence codes: ISS sequence or structural similarity

Genes annotated directly (1):
- tcf21 (transcription factor 21): involved in, ISS

GO term: negative regulation of androgen receptor signaling pathway
Any process that decreases the rate, frequency, or extent of the androgen receptor signaling pathway.
Identifier: GO:0060766
Synonyms: negative regulation of androgen receptor signalling pathway
Parent terms: is a negative regulation of intracellular steroid hormone receptor signaling pathway; is a regulation of androgen receptor signaling pathway
Regulates: negatively regulates androgen receptor signaling pathway
